Organism: Mus musculus
Source: PanglaoDB
Organ: Brain
Germ layer: Ectoderm

Canonical markers (7):
- Meis2 (Meis homeobox 2)
- Slc17a6 (solute carrier family 17 (sodium-dependent inorganic phosphate cotransporter), member 6)
- Slc17a7 (solute carrier family 17 (sodium-dependent inorganic phosphate cotransporter), member 7)
- Slc17a8 (solute carrier family 17 (sodium-dependent inorganic phosphate cotransporter), member 8)
- Slc1a1 (solute carrier family 1 (neuronal/epithelial high affinity glutamate transporter, system Xag), member 1)
- Slc1a2 (solute carrier family 1 (glial high affinity glutamate transporter), member 2)
- Slc1a6 (solute carrier family 1 (high affinity aspartate/glutamate transporter), member 6)

Other markers (3):
Gls Grin1 Grin2b

Cell type: Glutaminergic neurons
